Liver_Moriyama03_50genes
Homo sapiens, GeneSigDB

Table 2. Genes associated with chemosensitivity *ID indicates the National Center for Biotechnology Information Locuslink ID. 

Tissue: Liver
Study organism: Human
Platform: Custom cDNA Array
Source paper: PMID 12589037, Table21

Genes (41):
RBBP4, CX3CR1, DUSP5, TIMP2, TAP1, SLC26A2, SLC17A2, PSMC6, CD164, TFAP2C, BPI, PPP3CA, CPZ, TOP2B, CPA3, KIF11, AGA, BTD, GSTP1, GMPR, ZFP36L1, NEDD4, FOLR1, KIFAP3, CA1,
TMEM187, NQO2, ACLY, NFX1, SLC6A12, COL4A5, SNX1, SOD2, CSK, MKI67, CDC6, ACADVL, HPGD, TNC, GABRB1, CHL1
